Organism: Drosophila melanogaster
Source: Alliance of Genome Resources curated wild-type expression

Genes expressed here (1):
- ple (pale): (third instar larval stage, immunohistochemistry) PMID:26877086; (third instar larval stage, in situ reporter) PMID:24485457

Further genes annotated to more specific terms (1):
oc

Structure: larval dopaminergic DL2 neuron
Dopaminergic neuron whose cell body is located in the posteromedial protocerebrum of the larval brain, ventral to the DL1 cluster (Monastirioti, 1999). There are around 6 of these neurons per hemisphere (Selcho et al., 2009; Hartenstein et al., 2017). It persists into adulthood to become a PPL2 neuron (Hartenstein et al., 2017).
Identifier: FBbt:00110344
Synonyms: DL2 neuron; posteromedial neuron
Parent terms: is a supraesophageal ganglion neuron; is a larval dopaminergic neuron; is a larval CNS neuron
Child terms with annotated genes: larval dopaminergic DL2a neuron (1)
